lissencephaly 1
Homo sapiens, DISEASES (Jensen lab), knowledge channel; confidence from 1 to 5

A lissencephaly characterized by an abnormally thick cortex, reduced or abnormal lamination, and diffuse neuronal heterotopia that has material basis in heterozygous mutation in the PAFAH1B1 gene on chromosome 17p13.3.

Identifier: DOID:0112237
Synonyms: ILS; LIS1; LISSENCEPHALY, CLASSIC; LISSENCEPHALY DUE TO LIS1 MUTATION; LISSENCEPHALY SEQUENCE, ISOLATED; PAFAH1B1-related lissencephaly
Parent terms: is a lissencephaly; is a autosomal dominant disease

Genes annotated directly: confidence 5, MedlinePlus (4):
DCX, PAFAH1B1, TUBA1A, TUBB2B
